Gene set: ATPase activity, coupled (GO:0042623)
Species: Caenorhabditis elegans
Database: WormEnrichr library Coexpression Predicted GO Molecular Function 2018
Set type: genes predicted for the term from their co-expression with genes already linked to it

Genes (186):
gld-4 znfx-1 marc-6 cgh-1 R06F6.8 chs-1 T16G12.6 app-1 cept-2 pgap-1 rrf-3 emb-4 obr-4 gly-14 cdc-25.1 npp-14 hpr-17 rpt-1 samp-1 tbc-2 cdc-48.1 cku-70 qns-1 ptc-1 ZK973.1
msh-2 csr-1 cua-1 cpb-3 elpc-1 rtel-1 cye-1 cul-3 mre-11 vps-35 pole-1 apc-1 luc-7L3 cogc-3 iars-2 W06E11.1 glp-1 wee-1.3 snpc-1.2 xpc-1 ythc-2 sep-1 ego-1 imb-3 dog-1
mrp-4 mex-5 smgl-2 sart-3 mrp-7 zyg-11 F52C6.3 Y57A10A.31 glh-3 msh-5 zyg-12 erfa-3 ocrl-1 drp-1 such-1 usp-5 puf-8 pold-1 gtbp-1 pod-1 Y54E10A.11 ppfr-4 K12D12.5 C27D9.1 hira-1
msh-6 T05H10.1 mdt-17 nfx-1 perm-1 got-2.1 sdha-2 ufd-3 parn-1 mut-7 npp-10 ubr-1 gld-1 asb-1 disl-2 gmps-1 mct-5 xpd-1 spe-44 parg-1 ima-2 parp-1 hsp-90 psme-4 eel-1
F22G12.4 lex-1 tat-3 him-6 fkb-6 vha-7 dhc-1 taf-6.2 apc-17 wrn-1 zipt-7.1 prg-1 egl-45 egg-4 dna-2 cmtr-1 met-2 ppw-1 wago-1 ced-3 cyk-3 nprt-1 gld-3 tars-1 xpf-1
rpn-2 acl-6 cars-1 rpn-1 xpb-1 gla-3 tcc-1 prde-1 usp28 kca-1 polq-1 xpo-3 zyg-8 C17G10.1 him-1 ima-1 cec-10 vps-16 cep-1 glh-2 Y119D3B.14 rga-3 pifk-1A atl-1 F55A11.4
nte-1 hsp-1 aars-2 rnp-8 tim-1 cyld-1 uba-2 natc-1 clk-2 him-3 tbcd-1 mex-1 rme-2 gpa-16 cra-1 rde-1 rcor-1 par-4 npp-9 uba-1 alkb-8 ife-3 chl-1 prmt-5 fbf-2
let-716 nmy-2 ani-2 eif-2A skih-2 zyg-9 cdc-48.2 cas-2 klp-19 cpb-1 puf-3
